GO term: negative regulation of proteasomal protein catabolic process
Species: Saccharomyces cerevisiae S288C
Database: Gene Ontology annotations
Description: Any process that stops, prevents or reduces the frequency, rate or extent of proteasomal protein catabolic process.
Identifier: GO:1901799
Synonyms: down regulation of proteasomal protein catabolic process; down regulation of proteasome-mediated protein catabolic process; down regulation of proteasome-mediated protein catabolism; down-regulation of proteasomal protein catabolic process; down-regulation of proteasome-mediated protein catabolic process; down-regulation of proteasome-mediated protein catabolism
Parent terms: is a negative regulation of protein catabolic process; is a regulation of proteasomal protein catabolic process
Regulates: negatively regulates proteasomal protein catabolic process
Child terms with annotated genes: negative regulation of proteasomal ubiquitin-dependent protein catabolic process (2); negative regulation of ERAD pathway (1)
Aspect: biological process
Evidence codes: IMP mutant phenotype

Genes annotated directly (1):
- UBP6 (ubiquitin-specific protease UBP6): involved in, IMP PMID:17018280

Further genes annotated to more specific terms (2):
- MND2 (Mnd2p)
- PTH2 (aminoacyl-tRNA hydrolase)
